Organism: Homo sapiens
Source: DSigDB
Evidence: kinase inhibitor profiling, GSK panel

Targets (20):
- AKT1 (AKT serine/threonine kinase 1): 6.33% of control activity at 0.1uM; 3.61% of control activity at 1uM
- AKT2 (AKT serine/threonine kinase 2): 5.8% of control activity at 0.1uM; 3.85% of control activity at 1uM
- AKT3 (AKT serine/threonine kinase 3): 6.68% of control activity at 0.1uM; 5.05% of control activity at 1uM
- FLT4 (fms related receptor tyrosine kinase 4): 6.19% of control activity at 1uM
- GRK7 (G protein-coupled receptor kinase 7): -13.79% of control activity at 1uM
- GSK3A (glycogen synthase kinase 3 alpha): 13.88% of control activity at 1uM
- IKBKE (inhibitor of nuclear factor kappa B kinase subunit epsilon): 11.71% of control activity at 0.1uM; 1.13% of control activity at 1uM
- KDR (kinase insert domain receptor): 13.2% of control activity at 0.1uM
- MARK1 (microtubule affinity regulating kinase 1): 6.86% of control activity at 1uM
- MARK2 (microtubule affinity regulating kinase 2): 9.48% of control activity at 1uM
- MARK3 (microtubule affinity regulating kinase 3): -1.34% of control activity at 1uM
- MARK4 (microtubule affinity regulating kinase 4): 9.27% of control activity at 1uM
- MELK (maternal embryonic leucine zipper kinase): 9.59% of control activity at 1uM
- PDGFRA (platelet derived growth factor receptor alpha): 10.53% of control activity at 1uM; 13.25% of control activity at 1uM
- PRKAA1 (protein kinase AMP-activated catalytic subunit alpha 1): 11.91% of control activity at 1uM
- PRKCH (protein kinase C eta): 3.72% of control activity at 0.1uM; 0.97% of control activity at 1uM
- PRKX (protein kinase cAMP-dependent X-linked catalytic subunit): 11.85% of control activity at 1uM
- RET (ret proto-oncogene): 9.97% of control activity at 1uM
- SGK3 (serum/glucocorticoid regulated kinase family member 3): 5.79% of control activity at 1uM
- TSSK1B (testis specific serine kinase 1B): 14.47% of control activity at 0.1uM; 4.39% of control activity at 1uM

Compound: GSK1007102B
